Transcription factor: SIM1 (SIM bHLH transcription factor 1)
Species: Homo sapiens
Database: ChEA3 tissue library, ovary
Content: genes co-expressed with the factor in samples of this tissue

Co-expressed genes (300):
RP11-16L9.1, XXBAC-B562F10.12, DAW1, FADS6, ZNF567, FSCN1P1, AC254944.1, PRMT1P1, MDFI, MAGI3, SLC6A9, RC3H2, ACYP2, ACER1, CHCHD2P6, NMNAT3, SLC60A2, MAMSTR, RP11-12M9.4, RAB25, TMEM185A, FCHO1, ZNF777, RP11-465N4.2, ADAM1B,
PDE2A, LRRIQ3, JMJD7, PPFIA3, WDR59, RP11-349N19.2, IL11RA, KCNAB2, DISP3, MYCN, RAB26, LTBP1, TRIM60, MYH7B, SYT8, ECE2, GNPTAB, ATG9B, COG8, ABHD17AP1, CAMLG, FZD7, EVL, EGLN2, ADCK2,
ZNF672, GRK3, RP11-276H19.4, PAX3, USP19, ID2, CACNA1G, NLRP11, SLC2A8, DDX51, FAM27D1, FBXO41, RAVER1, MCRIP1, SIRPB2, IGDCC3, SLIRP-OT1, MYBPC3, HIPK2, ANKS1B, KCNH4, RASL11B, TMEM218, RHOT2, UBE2G2,
ARMC6, DBR1, LL22NC03-23C6.15, DCTN1, KRTAP19-10P, CTD-2616J11.15, RP11-384D10.1, MTCO2P3, LL22NC03-84E4.13, RP11-174C7.1, LL22NC03-84E4.8, RP11-790I12.3, OR4R1P, SNRPGP6, RP11-726G23.3, RP11-265D19.8, RP11-56O18.1, RP11-279O22.1, RP11-2L13.1, IGLV3-15, RP11-73B8.3, BYSL, RNF138P2, RP11-89M20.1, RP13-77O11.12,
TRMT112P5, IGKV3OR2-5, RP11-745K9.2, RP4-655L22.5, OR10AK1P, RPL7AP13, DCHS1, RP11-700E23.3, RP11-960H2.1, RP11-569H17.1, RP11-107P7.2, AC097463.2, RP11-38O14.6, RPS27P18, RP1-90J20.10, AP000567.27, SOCS5P1, RP13-359K18.1, RP11-359P14.3, RPS28P1, RP4-668E10.3, RP11-790I12.4, MSI2, CTD-2060F24.1, CTD-3073N11.7,
COX6B1P7, RP11-370P15.1, MTND4LP25, RP11-598G2.1, RP4-657M3.2, RPS29P25, RP11-281H11.2, RP11-448N11.3, MTATP6P30, RP11-121C1.1, RP11-23A22.1, MTND4LP26, RFPL4AP7, RP11-359P18.5, RP3-354N19.1, RP11-168J5.2, RP1-60G11.1, RP3-388N15.2, IGHV3-50, RP11-61K20.1, RP11-521D12.4, RP11-138C24.2, AC005626.3, AP001506.1, IGLVVII-41-1,
RP13-324D24.1, AC004866.1, IGLVIV-66-1, RP13-34L8.8, DOC2B, RP11-529A4.5, RP5-945F2.1, RP11-651H2.1, CTD-2026D23.1, CU104787.1, UBE2V1P10, RP11-453D21.1, PRELID3BP2, RP11-463M14.1, RP3-380C13.2, GS1-388B5.6, RP11-567B20.1, KRTAP19-9P, RP11-5K16.3, RPL36P1, RP11-726G23.8, TSEN15P3, PYY3, RP5-1051D14.2, RP11-80F22.16,
NDUFA5P7, RP5-905H7.4, RP11-118M12.1, BTG3P1, RPS29P26, AC114755.2, AP000362.1, RP11-358N4.5, RP11-341G2.3, RP11-782E2.2, IGHVIII-25-1, RP11-89K18.1, RP11-443C10.3, RP11-432M8.20, RP11-321E2.11, RP11-492L8.1, CTD-2027G2.1, AF196972.10, AP1B1P2, AC107399.1, OR5BM1P, RP11-463J7.1, RP5-1193P9.2, RP11-536C10.15, RP11-29A2.1,
TAAR7P, RP11-468N14.3, SNRPFP3, RP11-350G8.4, H2ACP1, RP11-408E5.8, TSPAN18, AC139712.1, RP11-14J7.1, MTND3P24, IGHVII-1-1, AC027124.3, LL22NC03-84E4.11, GXYLT1P1, RP11-822P1.1, IGHV8-51-1, RP11-429G17.2, RP11-285A15.1, RPL34P29, AC007115.3, AC087499.8, RP4-562D20.2, RP11-179G8.1, RP11-541G7.4, RP11-380N8.6,
RP11-75A5.1, KRTAP8-3P, RP11-609L23.3, AC137675.1, RP11-790L1.3, RP11-20I6.1, RP5-1014O16.1, RPL35AP12, RP11-284L19.1, RP11-488I4.2, RP11-774G5.1, RP11-129I12.3, CTD-3216D2.4, CTD-2537L20.1, RP5-1014O16.9, RP13-24G8.2, AC005176.3, AC053503.2, RP11-248E9.4, HLA-DQB3, RP11-147B8.2, KRTAP8-2P, AC005176.1, RP13-34L8.7, RP11-175M2.1,
RP5-1014O16.10, TRAV15, RP11-390C19.1, RP11-665E10.3, IGHVIII-26-1, RP11-449J3.3, RP11-576N17.6, TIMM9P3, RP11-483E23.10, RP11-144A16.4, LCE3B, RP11-368E13.1, RP11-802H3.1, RP11-524L6.3, AC135999.2, SS18L2P2, IGKV2D-19, RP11-221H10.1, RP1-197O17.3, IGKV2-19, RPP40P1, IGHVII-49-1, RP11-453N3.7, CTD-2533K21.1, RP11-93K22.7,
RP11-726G23.6, RP6-166C19.22, MTCO1P56, KRT19P6, IGLVI-42, RP11-654C22.1, IGHJ1P, RP11-471J7.1, RP11-432M8.10, RP11-626K17.2, OR4U1P, IGHVIII-67-4, RP11-42I10.3, RP11-812E19.13, FTLP19, AC078974.2, AC005794.1, RP11-1437A8.7, RP11-23E10.7, OR1AC1P, RP11-536P16.8, AC132479.4, CYP3A137P, RP11-163I18.2, RP11-683L23.6
